regulation of neuron death (GO:1901214)
Caenorhabditis elegans, WormEnrichr library GO Biological Process 2018

Set type: genes annotated to a Gene Ontology biological process

Genes (14):
- dat-1 (Sodium-dependent dopamine transporter)
- djr-1.1 (Glutathione-independent glyoxalase DJR-1.1)
- djr-1.2 (Glutathione-independent glyoxalase DJR-1.2)
- gst-1 (Glutathione S-transferase P)
- hrdl-1 (E3 ubiquitin-protein ligase hrd-like protein 1)
- jnk-1 (Stress-activated protein kinase jnk-1)
- lrk-1 (Leucine-rich repeat serine/threonine-protein kinase 1)
- pmk-1 (Mitogen-activated protein kinase pmk-1)
- sek-1 (Dual specificity mitogen-activated protein kinase kinase sek-1)
- skn-1 (BZIP domain-containing protein;Protein skinhead-1)
- smf-1 (NRAMP-like transporter smf-1)
- tir-1 (ADP-ribosyl cyclase/cyclic ADP-ribose hydrolase;NAD(+) hydrolase tir-1;Sterile alpha and TIR motif-containing protein 1)
- tor-2 (Torsin)
- wdr-23 (DDB1- and CUL4-associated factor 11 homolog)
